Orancistrocerus drewseni: curated Gene Ontology annotations
Source: UniProt-GOA
Evidence codes: IDA direct assay

toxin activity (molecular function, GO:0090729)
- P86147 (Venom peptide 2-long): enables, IDA PMID:18695936
- P86146 (Eumenine mastoparan-OD): enables, IDA PMID:18695936

extracellular region (cellular component, GO:0005576)
- C7DT09 (Venom peptide 3): located in, IDA PMID:19857508
- P86147: located in, IDA PMID:19857508; located in, IDA PMID:18695936
- P86146: located in, IDA PMID:19857508; located in, IDA PMID:18695936

defense response to Gram-negative bacterium (biological process, GO:0050829)
- P86146: involved in, IDA PMID:19857508

defense response to Gram-positive bacterium (biological process, GO:0050830)
- P86146: involved in, IDA PMID:19857508

defense response to fungus (biological process, GO:0050832)
- P86146: involved in, IDA PMID:19857508

hemolysis in another organism (biological process, GO:0044179)
- P86147: involved in, IDA PMID:18695936
- P86146: involved in, IDA PMID:18695936
